iModulon: Lsr2 iModulon
Species: Mycobacterium tuberculosis H37Rv
Database: iModulonDB, dataset modulome
Regulator: lsr2
Function: Sequence independent transcription factor that controls a wide variety of genes
Category: Antibiotic
Overlap with the known regulon: precision 0%, recall 0%
Method: independent component analysis of an RNA expression compendium
Expression variance explained: 0.90%

Member genes:
- bioF2 (Rv0032): 8-amino-7-oxononanoate synthase [Coenzyme transport and metabolism]
- gca (Rv0112): GDP-mannose 4,6-dehydratase [Carbohydrate transport and metabolism]
- gmhA (Rv0113): phosphoheptose isomerase [Carbohydrate transport and metabolism]
- fadD30 (Rv0404): long-chain-fatty-acid--AMP ligase FadD30 [Nucleotide transport and metabolism]
- pks6 (Rv0405): membrane bound polyketide synthase [Secondary metabolites biosynthesis, transport, and catabolism]
- mmpS4 (Rv0451c): membrane protein MmpS4 [Function unknown]
- Rv0455c: hypothetical protein [Function unknown]
- umaA (Rv0469): mycolic acid synthase UmaA [Cell wall/membrane/envelope biogenesis]
- Rv0986: adhesion component ABC transporter ATP-binding protein [Defense mechanisms]
- Rv0987: adhesion component ABC transporter permease [Defense mechanisms]
- Rv0988: hypothetical protein [Function unknown]
- Rv1500: glycosyltransferase [Cell wall/membrane/envelope biogenesis]
- Rv1501: hypothetical protein [Secondary metabolites biosynthesis, transport, and catabolism]
- Rv1502: hypothetical protein [Carbohydrate transport and metabolism]
- Rv1505c: hypothetical protein [Function unknown]
- Rv1506c: hypothetical protein [Function unknown]
- Rv1507c: hypothetical protein [Energy production and conversion]
- Rv1507A: hypothetical protein
- Rv1574: phage protein
- Rv1948c: hypothetical protein
- Rv2022c: hypothetical protein [Function unknown]
- PE22 (Rv2107): PE family protein PE22 [Lipid transport and metabolism]
- PPE36 (Rv2108): PPE family protein PPE36 [Cell motility]
- Rv2307B: hypothetical protein
- Rv2336: hypothetical protein
- moeW (Rv2338c): molybdopterin biosynthesis protein MoeW [Coenzyme transport and metabolism]
- Rv2491: hypothetical protein [Function unknown]
- Rv2492: hypothetical protein
- Rv2808: hypothetical protein
- tesA (Rv2928): thioesterase TesA [Secondary metabolites biosynthesis, transport, and catabolism]
- Rv2929: hypothetical protein
- Rv2949c: chorismate pyruvate-lyase [Coenzyme transport and metabolism]
- Rv2956: hypothetical protein [Coenzyme transport and metabolism]
- Rv2959c: rhamnosyl O-methyltransferase [Defense mechanisms]
- moaA1 (Rv3109): cyclic pyranopterin monophosphate synthase [Coenzyme transport and metabolism]
- Rv3114: hypothetical protein [Nucleotide transport and metabolism]
- whiB2 (Rv3260c): transcriptional regulator WhiB2 [Transcription]
- Rv3377c: type B diterpene cyclase [Lipid transport and metabolism]
- Rv3378c: diterpene synthase [Function unknown]
- Rv3424c: hypothetical protein
- PPE57 (Rv3425): PPE family protein PPE57 [Cell motility]
- PPE58 (Rv3426): PPE family protein PPE58 [Cell motility]
- PPE59 (Rv3429): PPE family protein PPE59 [Cell motility]
- bpoA (Rv3473c): peroxidase BpoA [Lipid transport and metabolism]
- Rv3528c: hypothetical protein
- Rv3902c: hypothetical protein [Function unknown]
